GO term: cytoplasmic side of trans-Golgi network membrane
Species: Homo sapiens
Database: Gene Ontology annotations
Description: The leaflet of the trans-Golgi network membrane that faces the cytoplasm, including any protein embedded in, attached to, or peripherally associated with it. This is the site of interaction where cytoplasmic proteins interact with proteins involved in vesicle formation and targeting.
Identifier: GO:0160281
Synonyms: cytoplasmic face of trans-Golgi network membrane; cytoplasmic leaflet of trans-Golgi network membrane; cytoplasmic side of trans-Golgi network
Parent terms: is a cytoplasmic side of membrane; part of trans-Golgi network membrane
Aspect: cellular component
Evidence codes: IDA direct assay

Genes annotated directly (3):
- CERK (ceramide kinase): is active in, IDA PMID:21111813
- ARF1 (ARF GTPase 1): is active in, IDA PMID:17687330
- PI4KB (phosphatidylinositol 4-kinase beta): is active in, IDA PMID:17687330; IDA PMID:37460527
